Organism: Rattus norvegicus
Source: Gene Ontology annotations
Aspect: biological process
Evidence codes: IMP mutant phenotype; ISO sequence orthology

Genes annotated directly (4):
- Fgfr1 (Fibroblast growth factor receptor 1): acts upstream of or within, ISO
- Fgfr4 (fibroblast growth factor receptor 4): acts upstream of or within, ISO
- Cyp27b1 (cytochrome P450, family 27, subfamily b, polypeptide 1): involved in, IMP PMID:32231239
- Vdr (vitamin D receptor): involved in, IMP PMID:32231239

GO term: positive regulation of parathyroid hormone secretion
Any process that activates or increases the frequency, rate or extent of parathyroid hormone secretion.
Identifier: GO:2000830
Synonyms: positive regulation of parathormone secretion; positive regulation of parathyrin secretion; positive regulation of PTH secretion
Parent terms: is a positive regulation of hormone secretion; is a positive regulation of multicellular organismal process; is a regulation of parathyroid hormone secretion
Regulates: positively regulates parathyroid hormone secretion
